# channel regulator activity

Organism: Caenorhabditis elegans
Source: Gene Ontology annotations
Aspect: molecular function
Evidence codes: IBA biological aspect of ancestor; IDA direct assay

Binds to and modulates the activity of a channel. A channel catalyzes energy-independent facilitated diffusion, mediated by passage of a solute through a transmembrane aqueous pore or channel.

Genes annotated directly (3):
- sol-1 (Suppressor of lurcher protein 1): enables, IDA (has input glr-1) PMID:22958824
- sol-2 (CUB domain-containing protein): enables, IDA (has input glr-1) PMID:22958824
- stg-1 (STarGazin (mammalian calcium channel) homolog): enables, IDA (has input glr-1) PMID:22958824; IBA

Further genes annotated to more specific terms (28):
kvs-3, sto-6, sto-4, unc-24, kvs-1, mps-1, sto-1, stn-1, unc-93, Y92H12A.2, mps-4, kvs-5, nsy-4, Y52B11A.4, stim-1, kvs-2, unc-36, kvs-4, unc-1, exp-2, inx-19, sup-10, mec-2, F19C7.8, F20D6.8,
mps-3, wnk-1, W04C9.5

Identifier: GO:0016247
Parent terms: is a transporter regulator activity
Child terms with annotated genes: channel inhibitor activity (10); ion channel regulator activity (28)
